# nonatopic

Organism: Homo sapiens
Source: Harmonizome dataset GeneRIF Biological Term Annotations
Set type: biological term
Association: gene-biological term associations from literature-supported statements describing functions of genes
Measurement: association by literature curation

Genes (26):
IL5, CRP, GSTP1, CRLF2, CD69, CD14, CCR3, IL4, IL31, SPINK5, CCR4, CCL24, CCR5, STAT3, IL10, CA10, CCL11, MMP9, TIMP1, FOXP3, IFNG, TLR9, IL13, TLR4, FCER1A,
PKDCC
